Organism: Drosophila melanogaster
Source: Gene Ontology annotations
Aspect: molecular function
Evidence codes: IEA electronic annotation

Genes annotated directly (2):
- l(3)72Dr (lethal (3) 72Dr): enables, IEA
- l(3)72Dp (lethal (3) 72Dp): enables, IEA

Further genes annotated to more specific terms (7):
Ggt-1, CG7860, CG1492, CG17636, CG32147, Tasp1, CG4829

GO term: omega peptidase activity
Catalysis of the cleavage of non-standard peptide bonds releasing substituted amino acids such as pyroglutamate or cleave isopeptide bonds, such as many deubiquitinating enzymes.
Identifier: GO:0008242
Parent terms: is a peptidase activity
Child terms with annotated genes: beta-aspartyl-peptidase activity (2); pyroglutamyl-peptidase activity (1); gamma-glutamyl-peptidase activity (2); glutathione gamma-glutamate hydrolase (4)
